# BRCA1-associated genome surveillance complex (BASC)

Organism: Homo sapiens
Source: HGNC gene groups

References: PMID:10783165.

Members (5):
- ATM (ATM serine/threonine kinase)
- BLM (BLM RecQ like helicase)
- MLH1 (mutL homolog 1)
- MSH2 (mutS homolog 2)
- MSH6 (mutS homolog 6)

Further genes annotated to more specific terms (8):
- RFC5 (replication factor C subunit 5)
- RFC3 (replication factor C subunit 3)
- RFC1 (replication factor C subunit 1)
- MRE11 (MRE11 double strand break repair nuclease)
- RAD50 (RAD50 double strand break repair protein)
- RFC2 (replication factor C subunit 2)
- NBN (nibrin)
- RFC4 (replication factor C subunit 4)

Identifier: HGNC group 3643
Child terms with annotated genes: MRN complex (3); Replication factor C (RFC) (5)
